# DNA-dependent protein kinase complex

Organism: Bos taurus
Source: Gene Ontology annotations
Aspect: cellular component
Evidence codes: IEA electronic annotation

A protein complex that is involved in the repair of DNA double-strand breaks and, in mammals, V(D)J recombination events. It consists of the DNA-dependent protein kinase catalytic subunit (DNA-PKcs) and the DNA end-binding heterodimer Ku.

Genes annotated directly (2):
- XRCC5 (X-ray repair cross complementing 5): part of, IEA
- XRCC6 (X-ray repair cross complementing 6): part of, IEA

Identifier: GO:0070418
Synonyms: DNA-PK complex; DNA-PK-Ku antigen complex
Parent terms: is a nuclear protein-containing complex; is a serine/threonine protein kinase complex
